Gene set: GOCC_INTERLEUKIN_1_RECEPTOR_COMPLEX
Species: Mus musculus
Database: MSigDB 2026.2.Mm, GO cellular component
Description: interleukin-1 receptor complex
Exact source: GO:0045323

Members (5):
- Il1b (interleukin 1 beta)
- Il1r1 (interleukin 1 receptor, type I)
- Il1r2 (interleukin 1 receptor, type II)
- Il1rap (interleukin 1 receptor accessory protein)
- Ticam2 (TIR domain containing adaptor molecule 2)
